TBL1X
Homo sapiens, Enrichr library BioPlex 2017

Set type: proteins that physically interact with the named protein or belong to its complex
Resource: http://bioplex.hms.harvard.edu/

Genes (13):
- C6orf141 (chromosome 6 open reading frame 141)
- FKBP6 (FKBP prolyl isomerase family member 6 (inactive))
- GPS2 (G protein pathway suppressor 2)
- HAO2 (hydroxyacid oxidase 2)
- IL17RA (interleukin 17 receptor A)
- KLHDC3 (kelch domain containing 3)
- LRRC36 (leucine rich repeat containing 36)
- MKX (mohawk homeobox)
- SERPINB2 (serpin family B member 2)
- TBL1Y (transducin beta like 1 Y-linked)
- TKT (transketolase)
- TSC22D4 (TSC22 domain family member 4)
- WDR59 (WD repeat domain 59)
